# regulation of serotonin uptake

Organism: Mus musculus
Source: Gene Ontology annotations
Aspect: biological process
Evidence codes: IMP mutant phenotype; NAS non-traceable author statement

Any process that modulates the frequency, rate or extent of the directed movement of the monoamine neurotransmitter serotonin into a cell.

Genes annotated directly (2):
- Fev (FEV transcription factor, ETS family member): involved in, NAS (occurs in raphe nuclei neuron) PMID:25642596
- Itgb3 (integrin beta 3): involved in, IMP PMID:29038237

Further genes annotated to more specific terms (4):
- Snca (synuclein, alpha)
- Slc18a1 (solute carrier family 18 (vesicular monoamine), member 1)
- Nos1 (nitric oxide synthase 1, neuronal)
- Gpm6b (glycoprotein m6b)

Identifier: GO:0051611
Synonyms: regulation of 5-HT uptake; regulation of 5-hydroxytryptamine uptake; regulation of 5HT uptake; regulation of serotonin import
Parent terms: is a regulation of neurotransmitter uptake
Regulates: regulates serotonin uptake
Child terms with annotated genes: negative regulation of serotonin uptake (4)
